# Hepatitis C (part 2 of 2)

Organism: Homo sapiens
Source: miEAA, KEGG mature

microRNAs, continued:
hsa-miR-4716-3p, hsa-miR-4716-5p, hsa-miR-4717-3p, hsa-miR-4717-5p, hsa-miR-4718, hsa-miR-4719, hsa-miR-4720-3p, hsa-miR-4720-5p, hsa-miR-4721, hsa-miR-4722-3p, hsa-miR-4722-5p, hsa-miR-4723-3p, hsa-miR-4723-5p, hsa-miR-4724-3p, hsa-miR-4724-5p, hsa-miR-4725-3p, hsa-miR-4725-5p, hsa-miR-4726-3p, hsa-miR-4728-5p, hsa-miR-4729, hsa-miR-4731-3p, hsa-miR-4731-5p, hsa-miR-4732-3p, hsa-miR-4732-5p, hsa-miR-4734,
hsa-miR-4735-3p, hsa-miR-4735-5p, hsa-miR-4736, hsa-miR-4737, hsa-miR-4739, hsa-miR-4741, hsa-miR-4742-3p, hsa-miR-4743-3p, hsa-miR-4745-5p, hsa-miR-4746-3p, hsa-miR-4747-5p, hsa-miR-4748, hsa-miR-4749-5p, hsa-miR-4750-3p, hsa-miR-4753-3p, hsa-miR-4753-5p, hsa-miR-4755-3p, hsa-miR-4755-5p, hsa-miR-4756-3p, hsa-miR-4756-5p, hsa-miR-4757-3p, hsa-miR-4757-5p, hsa-miR-4758-3p, hsa-miR-4761-3p, hsa-miR-4761-5p,
hsa-miR-4762-5p, hsa-miR-4763-3p, hsa-miR-4765, hsa-miR-4766-3p, hsa-miR-4768-3p, hsa-miR-4768-5p, hsa-miR-4769-3p, hsa-miR-4769-5p, hsa-miR-4770, hsa-miR-4771, hsa-miR-4772-3p, hsa-miR-4772-5p, hsa-miR-4773, hsa-miR-4774-5p, hsa-miR-4775, hsa-miR-4776-3p, hsa-miR-4777-3p, hsa-miR-4777-5p, hsa-miR-4778-3p, hsa-miR-4778-5p, hsa-miR-4779, hsa-miR-4781-3p, hsa-miR-4782-5p, hsa-miR-4784, hsa-miR-4786-5p,
hsa-miR-4789-3p, hsa-miR-4789-5p, hsa-miR-4790-3p, hsa-miR-4793-5p, hsa-miR-4795-3p, hsa-miR-4795-5p, hsa-miR-4796-3p, hsa-miR-4797-3p, hsa-miR-4797-5p, hsa-miR-4799-3p, hsa-miR-4799-5p, hsa-miR-4801, hsa-miR-4802-3p, hsa-miR-4802-5p, hsa-miR-4803, hsa-miR-4804-3p, hsa-miR-483-3p, hsa-miR-483-5p, hsa-miR-484, hsa-miR-485-3p, hsa-miR-485-5p, hsa-miR-486-3p, hsa-miR-486-5p, hsa-miR-487a-3p, hsa-miR-487b-3p,
hsa-miR-488-5p, hsa-miR-490-3p, hsa-miR-490-5p, hsa-miR-491-3p, hsa-miR-491-5p, hsa-miR-492, hsa-miR-493-3p, hsa-miR-493-5p, hsa-miR-494-3p, hsa-miR-495-3p, hsa-miR-495-5p, hsa-miR-496, hsa-miR-497-5p, hsa-miR-498-5p, hsa-miR-4999-5p, hsa-miR-499a-3p, hsa-miR-499a-5p, hsa-miR-499b-3p, hsa-miR-5000-3p, hsa-miR-5000-5p, hsa-miR-5001-3p, hsa-miR-5001-5p, hsa-miR-5002-5p, hsa-miR-5003-5p, hsa-miR-5006-3p,
hsa-miR-5006-5p, hsa-miR-5007-3p, hsa-miR-5007-5p, hsa-miR-5008-5p, hsa-miR-5009-3p, hsa-miR-500a-3p, hsa-miR-500a-5p, hsa-miR-500b-3p, hsa-miR-500b-5p, hsa-miR-501-3p, hsa-miR-501-5p, hsa-miR-5010-3p, hsa-miR-5011-3p, hsa-miR-5011-5p, hsa-miR-502-3p, hsa-miR-502-5p, hsa-miR-503-3p, hsa-miR-503-5p, hsa-miR-504-3p, hsa-miR-504-5p, hsa-miR-505-5p, hsa-miR-506-3p, hsa-miR-506-5p, hsa-miR-507, hsa-miR-508-3p,
hsa-miR-5087, hsa-miR-5088-3p, hsa-miR-5088-5p, hsa-miR-5089-3p, hsa-miR-5089-5p, hsa-miR-509-3-5p, hsa-miR-509-5p, hsa-miR-5091, hsa-miR-5093, hsa-miR-5094, hsa-miR-510-5p, hsa-miR-5100, hsa-miR-511-3p, hsa-miR-512-3p, hsa-miR-512-5p, hsa-miR-513a-3p, hsa-miR-513a-5p, hsa-miR-513b-3p, hsa-miR-513b-5p, hsa-miR-513c-3p, hsa-miR-513c-5p, hsa-miR-514a-5p, hsa-miR-514b-5p, hsa-miR-515-3p, hsa-miR-515-5p,
hsa-miR-516a-3p, hsa-miR-516a-5p, hsa-miR-516b-3p, hsa-miR-516b-5p, hsa-miR-5186, hsa-miR-5187-5p, hsa-miR-5189-5p, hsa-miR-518a-5p, hsa-miR-518c-3p, hsa-miR-518c-5p, hsa-miR-518d-5p, hsa-miR-518e-5p, hsa-miR-518f-5p, hsa-miR-5190, hsa-miR-5192, hsa-miR-5193, hsa-miR-5194, hsa-miR-5195-3p, hsa-miR-5195-5p, hsa-miR-5196-3p, hsa-miR-5196-5p, hsa-miR-5197-3p, hsa-miR-5197-5p, hsa-miR-519a-3p, hsa-miR-519a-5p,
hsa-miR-519b-3p, hsa-miR-519b-5p, hsa-miR-519c-3p, hsa-miR-519c-5p, hsa-miR-519d-3p, hsa-miR-519e-3p, hsa-miR-519e-5p, hsa-miR-520a-3p, hsa-miR-520a-5p, hsa-miR-520b-3p, hsa-miR-520c-3p, hsa-miR-520c-5p, hsa-miR-520d-3p, hsa-miR-520d-5p, hsa-miR-520e-3p, hsa-miR-520f-3p, hsa-miR-520f-5p, hsa-miR-520g-3p, hsa-miR-520g-5p, hsa-miR-520h, hsa-miR-522-3p, hsa-miR-522-5p, hsa-miR-523-5p, hsa-miR-524-5p, hsa-miR-525-5p,
hsa-miR-526a-5p, hsa-miR-526b-3p, hsa-miR-526b-5p, hsa-miR-527, hsa-miR-532-3p, hsa-miR-539-3p, hsa-miR-539-5p, hsa-miR-541-3p, hsa-miR-541-5p, hsa-miR-542-3p, hsa-miR-542-5p, hsa-miR-543, hsa-miR-544a, hsa-miR-544b, hsa-miR-545-3p, hsa-miR-545-5p, hsa-miR-548a-5p, hsa-miR-548aa, hsa-miR-548ab, hsa-miR-548ac, hsa-miR-548ad-5p, hsa-miR-548ae-3p, hsa-miR-548ae-5p, hsa-miR-548ah-3p, hsa-miR-548ah-5p,
hsa-miR-548aj-3p, hsa-miR-548aj-5p, hsa-miR-548ak, hsa-miR-548am-3p, hsa-miR-548am-5p, hsa-miR-548an, hsa-miR-548ao-3p, hsa-miR-548ap-3p, hsa-miR-548ap-5p, hsa-miR-548aq-3p, hsa-miR-548aq-5p, hsa-miR-548ar-5p, hsa-miR-548as-3p, hsa-miR-548as-5p, hsa-miR-548at-5p, hsa-miR-548au-3p, hsa-miR-548au-5p, hsa-miR-548av-3p, hsa-miR-548av-5p, hsa-miR-548aw, hsa-miR-548ay-5p, hsa-miR-548az-5p, hsa-miR-548b-3p, hsa-miR-548b-5p, hsa-miR-548bb-3p,
hsa-miR-548bb-5p, hsa-miR-548c-3p, hsa-miR-548c-5p, hsa-miR-548d-3p, hsa-miR-548d-5p, hsa-miR-548e-3p, hsa-miR-548e-5p, hsa-miR-548f-5p, hsa-miR-548g-3p, hsa-miR-548g-5p, hsa-miR-548h-3p, hsa-miR-548h-5p, hsa-miR-548i, hsa-miR-548j-3p, hsa-miR-548j-5p, hsa-miR-548k, hsa-miR-548l, hsa-miR-548m, hsa-miR-548n, hsa-miR-548o-3p, hsa-miR-548o-5p, hsa-miR-548p, hsa-miR-548s, hsa-miR-548t-3p, hsa-miR-548t-5p,
hsa-miR-548u, hsa-miR-548v, hsa-miR-548w, hsa-miR-548x-3p, hsa-miR-548x-5p, hsa-miR-548y, hsa-miR-548z, hsa-miR-549a-3p, hsa-miR-550a-3p, hsa-miR-551b-5p, hsa-miR-552-3p, hsa-miR-552-5p, hsa-miR-553, hsa-miR-555, hsa-miR-556-5p, hsa-miR-557, hsa-miR-5571-5p, hsa-miR-5572, hsa-miR-5579-3p, hsa-miR-5579-5p, hsa-miR-558, hsa-miR-5580-3p, hsa-miR-5581-3p, hsa-miR-5581-5p, hsa-miR-5582-3p,
hsa-miR-5582-5p, hsa-miR-5583-3p, hsa-miR-5584-5p, hsa-miR-5585-3p, hsa-miR-5586-3p, hsa-miR-5586-5p, hsa-miR-5587-3p, hsa-miR-5587-5p, hsa-miR-5588-3p, hsa-miR-5588-5p, hsa-miR-5589-3p, hsa-miR-5589-5p, hsa-miR-559, hsa-miR-5590-3p, hsa-miR-5591-3p, hsa-miR-5591-5p, hsa-miR-561-3p, hsa-miR-561-5p, hsa-miR-562, hsa-miR-563, hsa-miR-564, hsa-miR-567, hsa-miR-5681a, hsa-miR-5682, hsa-miR-5683,
hsa-miR-5685, hsa-miR-5688, hsa-miR-569, hsa-miR-5690, hsa-miR-5691, hsa-miR-5692a, hsa-miR-5692b, hsa-miR-5692c, hsa-miR-5693, hsa-miR-5696, hsa-miR-5697, hsa-miR-5698, hsa-miR-5699-5p, hsa-miR-570-3p, hsa-miR-5702, hsa-miR-5703, hsa-miR-5704, hsa-miR-5706, hsa-miR-572, hsa-miR-573, hsa-miR-5739, hsa-miR-574-3p, hsa-miR-574-5p, hsa-miR-575, hsa-miR-576-3p,
hsa-miR-576-5p, hsa-miR-577, hsa-miR-578, hsa-miR-5787, hsa-miR-579-3p, hsa-miR-581, hsa-miR-582-5p, hsa-miR-583, hsa-miR-584-5p, hsa-miR-585-3p, hsa-miR-586, hsa-miR-587, hsa-miR-588, hsa-miR-589-3p, hsa-miR-589-5p, hsa-miR-590-3p, hsa-miR-590-5p, hsa-miR-591, hsa-miR-593-3p, hsa-miR-593-5p, hsa-miR-595, hsa-miR-596, hsa-miR-597-3p, hsa-miR-598-3p, hsa-miR-599,
hsa-miR-601, hsa-miR-603, hsa-miR-605-3p, hsa-miR-605-5p, hsa-miR-6068, hsa-miR-607, hsa-miR-6072, hsa-miR-6073, hsa-miR-6074, hsa-miR-6076, hsa-miR-6077, hsa-miR-6079, hsa-miR-608, hsa-miR-6080, hsa-miR-6081, hsa-miR-6083, hsa-miR-6085, hsa-miR-6086, hsa-miR-6088, hsa-miR-6089, hsa-miR-6090, hsa-miR-612, hsa-miR-6124, hsa-miR-6126, hsa-miR-6127,
hsa-miR-6129, hsa-miR-613, hsa-miR-6130, hsa-miR-6131, hsa-miR-6132, hsa-miR-6133, hsa-miR-6134, hsa-miR-615-3p, hsa-miR-615-5p, hsa-miR-616-3p, hsa-miR-616-5p, hsa-miR-6165, hsa-miR-618, hsa-miR-619-3p, hsa-miR-619-5p, hsa-miR-620, hsa-miR-621, hsa-miR-622, hsa-miR-623, hsa-miR-624-3p, hsa-miR-624-5p, hsa-miR-625-3p, hsa-miR-625-5p, hsa-miR-627-3p, hsa-miR-629-3p,
hsa-miR-629-5p, hsa-miR-630, hsa-miR-631, hsa-miR-632, hsa-miR-633, hsa-miR-635, hsa-miR-636, hsa-miR-637, hsa-miR-638, hsa-miR-639, hsa-miR-640, hsa-miR-641, hsa-miR-642a-3p, hsa-miR-642a-5p, hsa-miR-642b-3p, hsa-miR-642b-5p, hsa-miR-644a, hsa-miR-645, hsa-miR-646, hsa-miR-648, hsa-miR-6499-3p, hsa-miR-650, hsa-miR-6500-3p, hsa-miR-6500-5p, hsa-miR-6501-3p,
hsa-miR-6501-5p, hsa-miR-6503-3p, hsa-miR-6503-5p, hsa-miR-6504-3p, hsa-miR-6505-5p, hsa-miR-6506-5p, hsa-miR-6507-3p, hsa-miR-6507-5p, hsa-miR-6508-3p, hsa-miR-6509-5p, hsa-miR-651-3p, hsa-miR-651-5p, hsa-miR-6510-3p, hsa-miR-6511a-5p, hsa-miR-6511b-5p, hsa-miR-6512-3p, hsa-miR-6513-5p, hsa-miR-6514-5p, hsa-miR-6515-3p, hsa-miR-6515-5p, hsa-miR-6516-3p, hsa-miR-6516-5p, hsa-miR-653-3p, hsa-miR-653-5p, hsa-miR-654-3p,
hsa-miR-654-5p, hsa-miR-655-3p, hsa-miR-655-5p, hsa-miR-657, hsa-miR-658, hsa-miR-660-3p, hsa-miR-660-5p, hsa-miR-661, hsa-miR-662, hsa-miR-663a, hsa-miR-664b-3p, hsa-miR-665, hsa-miR-668-3p, hsa-miR-670-3p, hsa-miR-670-5p, hsa-miR-671-5p, hsa-miR-6715a-3p, hsa-miR-6715b-3p, hsa-miR-6715b-5p, hsa-miR-6716-3p, hsa-miR-6716-5p, hsa-miR-6720-3p, hsa-miR-6720-5p, hsa-miR-6721-5p, hsa-miR-6722-3p,
hsa-miR-6726-5p, hsa-miR-6727-3p, hsa-miR-6728-3p, hsa-miR-6728-5p, hsa-miR-6729-3p, hsa-miR-6729-5p, hsa-miR-6730-5p, hsa-miR-6731-5p, hsa-miR-6732-5p, hsa-miR-6733-5p, hsa-miR-6734-3p, hsa-miR-6734-5p, hsa-miR-6735-3p, hsa-miR-6735-5p, hsa-miR-6736-3p, hsa-miR-6737-5p, hsa-miR-6738-5p, hsa-miR-6739-3p, hsa-miR-6739-5p, hsa-miR-6740-5p, hsa-miR-6741-3p, hsa-miR-6741-5p, hsa-miR-6742-3p, hsa-miR-6743-5p, hsa-miR-6744-3p,
hsa-miR-6744-5p, hsa-miR-6745, hsa-miR-6746-3p, hsa-miR-6746-5p, hsa-miR-6747-3p, hsa-miR-6747-5p, hsa-miR-6748-3p, hsa-miR-6748-5p, hsa-miR-6749-3p, hsa-miR-6749-5p, hsa-miR-675-5p, hsa-miR-6750-3p, hsa-miR-6750-5p, hsa-miR-6751-3p, hsa-miR-6751-5p, hsa-miR-6752-3p, hsa-miR-6752-5p, hsa-miR-6753-3p, hsa-miR-6753-5p, hsa-miR-6754-3p, hsa-miR-6754-5p, hsa-miR-6756-3p, hsa-miR-6756-5p, hsa-miR-6757-3p, hsa-miR-6757-5p,
hsa-miR-6758-3p, hsa-miR-6758-5p, hsa-miR-6759-3p, hsa-miR-6759-5p, hsa-miR-676-5p, hsa-miR-6760-5p, hsa-miR-6761-5p, hsa-miR-6762-3p, hsa-miR-6763-5p, hsa-miR-6764-3p, hsa-miR-6764-5p, hsa-miR-6765-3p, hsa-miR-6765-5p, hsa-miR-6766-5p, hsa-miR-6768-3p, hsa-miR-6768-5p, hsa-miR-6769a-3p, hsa-miR-6769a-5p, hsa-miR-6769b-3p, hsa-miR-6769b-5p, hsa-miR-6770-3p, hsa-miR-6770-5p, hsa-miR-6771-3p, hsa-miR-6771-5p, hsa-miR-6773-3p,
hsa-miR-6774-5p, hsa-miR-6776-5p, hsa-miR-6777-3p, hsa-miR-6778-3p, hsa-miR-6778-5p, hsa-miR-6779-3p, hsa-miR-6779-5p, hsa-miR-6780a-3p, hsa-miR-6780a-5p, hsa-miR-6780b-5p, hsa-miR-6781-3p, hsa-miR-6782-3p, hsa-miR-6782-5p, hsa-miR-6783-3p, hsa-miR-6783-5p, hsa-miR-6784-3p, hsa-miR-6785-5p, hsa-miR-6786-3p, hsa-miR-6786-5p, hsa-miR-6787-3p, hsa-miR-6787-5p, hsa-miR-6788-5p, hsa-miR-6789-3p, hsa-miR-6789-5p, hsa-miR-6790-3p,
hsa-miR-6790-5p, hsa-miR-6791-3p, hsa-miR-6791-5p, hsa-miR-6792-3p, hsa-miR-6792-5p, hsa-miR-6793-3p, hsa-miR-6794-5p, hsa-miR-6795-5p, hsa-miR-6796-5p, hsa-miR-6797-3p, hsa-miR-6797-5p, hsa-miR-6798-5p, hsa-miR-6799-5p, hsa-miR-6800-5p, hsa-miR-6801-3p, hsa-miR-6801-5p, hsa-miR-6802-3p, hsa-miR-6802-5p, hsa-miR-6803-3p, hsa-miR-6803-5p, hsa-miR-6804-3p, hsa-miR-6804-5p, hsa-miR-6805-3p, hsa-miR-6805-5p, hsa-miR-6806-5p,
hsa-miR-6807-5p, hsa-miR-6808-3p, hsa-miR-6808-5p, hsa-miR-6809-3p, hsa-miR-6809-5p, hsa-miR-6810-3p, hsa-miR-6810-5p, hsa-miR-6811-5p, hsa-miR-6812-5p, hsa-miR-6813-5p, hsa-miR-6814-5p, hsa-miR-6815-5p, hsa-miR-6816-5p, hsa-miR-6817-3p, hsa-miR-6817-5p, hsa-miR-6818-3p, hsa-miR-6818-5p, hsa-miR-6819-3p, hsa-miR-6819-5p, hsa-miR-6820-5p, hsa-miR-6821-3p, hsa-miR-6822-5p, hsa-miR-6823-3p, hsa-miR-6823-5p, hsa-miR-6824-3p,
hsa-miR-6825-5p, hsa-miR-6826-5p, hsa-miR-6827-5p, hsa-miR-6828-3p, hsa-miR-6828-5p, hsa-miR-6829-3p, hsa-miR-6829-5p, hsa-miR-6830-5p, hsa-miR-6831-5p, hsa-miR-6832-3p, hsa-miR-6832-5p, hsa-miR-6833-3p, hsa-miR-6833-5p, hsa-miR-6834-5p, hsa-miR-6835-3p, hsa-miR-6835-5p, hsa-miR-6836-3p, hsa-miR-6836-5p, hsa-miR-6837-5p, hsa-miR-6838-3p, hsa-miR-6838-5p, hsa-miR-6839-5p, hsa-miR-6840-3p, hsa-miR-6841-5p, hsa-miR-6842-5p,
hsa-miR-6843-3p, hsa-miR-6845-3p, hsa-miR-6846-3p, hsa-miR-6846-5p, hsa-miR-6847-5p, hsa-miR-6848-3p, hsa-miR-6848-5p, hsa-miR-6849-3p, hsa-miR-6851-3p, hsa-miR-6851-5p, hsa-miR-6852-3p, hsa-miR-6852-5p, hsa-miR-6853-5p, hsa-miR-6854-5p, hsa-miR-6855-5p, hsa-miR-6856-3p, hsa-miR-6856-5p, hsa-miR-6857-5p, hsa-miR-6858-3p, hsa-miR-6858-5p, hsa-miR-6859-3p, hsa-miR-6859-5p, hsa-miR-6860, hsa-miR-6861-5p, hsa-miR-6862-3p,
hsa-miR-6862-5p, hsa-miR-6864-3p, hsa-miR-6864-5p, hsa-miR-6865-3p, hsa-miR-6865-5p, hsa-miR-6866-3p, hsa-miR-6866-5p, hsa-miR-6867-3p, hsa-miR-6867-5p, hsa-miR-6868-3p, hsa-miR-6868-5p, hsa-miR-6869-5p, hsa-miR-6870-5p, hsa-miR-6871-3p, hsa-miR-6871-5p, hsa-miR-6872-3p, hsa-miR-6873-3p, hsa-miR-6873-5p, hsa-miR-6874-5p, hsa-miR-6875-3p, hsa-miR-6875-5p, hsa-miR-6877-3p, hsa-miR-6878-3p, hsa-miR-6878-5p, hsa-miR-6879-5p,
hsa-miR-6880-5p, hsa-miR-6881-3p, hsa-miR-6882-3p, hsa-miR-6882-5p, hsa-miR-6883-3p, hsa-miR-6883-5p, hsa-miR-6884-3p, hsa-miR-6884-5p, hsa-miR-6885-3p, hsa-miR-6885-5p, hsa-miR-6886-3p, hsa-miR-6887-3p, hsa-miR-6887-5p, hsa-miR-6888-3p, hsa-miR-6888-5p, hsa-miR-6889-3p, hsa-miR-6890-3p, hsa-miR-6890-5p, hsa-miR-6891-3p, hsa-miR-6891-5p, hsa-miR-6893-3p, hsa-miR-6893-5p, hsa-miR-6894-5p, hsa-miR-6895-3p, hsa-miR-7-1-3p,
hsa-miR-7-2-3p, hsa-miR-7-5p, hsa-miR-708-3p, hsa-miR-708-5p, hsa-miR-7106-5p, hsa-miR-7107-3p, hsa-miR-7107-5p, hsa-miR-7108-5p, hsa-miR-7109-3p, hsa-miR-7109-5p, hsa-miR-711, hsa-miR-7110-3p, hsa-miR-7110-5p, hsa-miR-7111-3p, hsa-miR-7111-5p, hsa-miR-7112-3p, hsa-miR-7113-3p, hsa-miR-7113-5p, hsa-miR-7114-5p, hsa-miR-7150, hsa-miR-7151-3p, hsa-miR-7152-5p, hsa-miR-7154-3p, hsa-miR-7155-5p, hsa-miR-7156-5p,
hsa-miR-7157-5p, hsa-miR-7158-3p, hsa-miR-7158-5p, hsa-miR-7160-5p, hsa-miR-7161-5p, hsa-miR-7162-3p, hsa-miR-7162-5p, hsa-miR-744-3p, hsa-miR-744-5p, hsa-miR-7515, hsa-miR-758-3p, hsa-miR-758-5p, hsa-miR-759, hsa-miR-760, hsa-miR-761, hsa-miR-762, hsa-miR-764, hsa-miR-765, hsa-miR-766-3p, hsa-miR-766-5p, hsa-miR-767-3p, hsa-miR-767-5p, hsa-miR-769-3p, hsa-miR-769-5p, hsa-miR-770-5p,
hsa-miR-7702, hsa-miR-7703, hsa-miR-7704, hsa-miR-7705, hsa-miR-7706, hsa-miR-7843-5p, hsa-miR-7845-5p, hsa-miR-7847-3p, hsa-miR-7849-3p, hsa-miR-7850-5p, hsa-miR-7851-3p, hsa-miR-7853-5p, hsa-miR-7854-3p, hsa-miR-7855-5p, hsa-miR-7856-5p, hsa-miR-7973, hsa-miR-7974, hsa-miR-7976, hsa-miR-7977, hsa-miR-802, hsa-miR-8052, hsa-miR-8053, hsa-miR-8054, hsa-miR-8056, hsa-miR-8057,
hsa-miR-8062, hsa-miR-8063, hsa-miR-8064, hsa-miR-8065, hsa-miR-8066, hsa-miR-8068, hsa-miR-8069, hsa-miR-8070, hsa-miR-8071, hsa-miR-8073, hsa-miR-8074, hsa-miR-8077, hsa-miR-8078, hsa-miR-8080, hsa-miR-8081, hsa-miR-8082, hsa-miR-8085, hsa-miR-8087, hsa-miR-8485, hsa-miR-873-3p, hsa-miR-873-5p, hsa-miR-874-3p, hsa-miR-875-3p, hsa-miR-875-5p, hsa-miR-876-3p,
hsa-miR-877-3p, hsa-miR-877-5p, hsa-miR-885-3p, hsa-miR-885-5p, hsa-miR-887-3p, hsa-miR-887-5p, hsa-miR-888-5p, hsa-miR-889-3p, hsa-miR-889-5p, hsa-miR-890, hsa-miR-891a-3p, hsa-miR-891a-5p, hsa-miR-891b, hsa-miR-892a, hsa-miR-892b, hsa-miR-892c-5p, hsa-miR-9-3p, hsa-miR-9-5p, hsa-miR-920, hsa-miR-922, hsa-miR-924, hsa-miR-92a-1-5p, hsa-miR-92a-2-5p, hsa-miR-92a-3p, hsa-miR-92b-3p,
hsa-miR-92b-5p, hsa-miR-93-3p, hsa-miR-93-5p, hsa-miR-933, hsa-miR-934, hsa-miR-936, hsa-miR-937-5p, hsa-miR-938, hsa-miR-939-3p, hsa-miR-939-5p, hsa-miR-940, hsa-miR-941, hsa-miR-942-5p, hsa-miR-944, hsa-miR-95-3p, hsa-miR-9500, hsa-miR-96-3p, hsa-miR-96-5p, hsa-miR-98-3p, hsa-miR-98-5p, hsa-miR-99a-5p, hsa-miR-99b-3p
